# coumarin 7-hydroxylase activity

Organism: Mus musculus
Source: Gene Ontology annotations
Aspect: molecular function
Evidence codes: ISO sequence orthology

Catalysis of the reaction: coumarin + O2 + NADPH + H+ = hydroxycoumarin + H2O + NADP+.

Genes annotated directly: enables, ISO (4):
Cyp2a4 Cyp2a5 Cyp2a12 Cyp2a22

Identifier: GO:0008389
Parent terms: is a monooxygenase activity; is a oxidoreductase activity, acting on paired donors, with incorporation or reduction of molecular oxygen
